Organism: Homo sapiens
Source: DSigDB
Evidence: text mining of abstracts

Genes named with it (65):
- DDR2 (discoidin domain receptor tyrosine kinase 2): PMID 21494911, 22510283, 23713607, 25059267, 24475328, 21142898
- CYCS (cytochrome c, somatic): PMID 24476195, 20164825, 19715747, 21979311, 23933362, 21712611
- CD4 (CD4 molecule): PMID 20180702, 20431984, 24812877, 20065761, 21963787, 24304699
- REG3A (regenerating family member 3 alpha): PMID 22921302, 20970688, 22737435, 21078604, 24908928
- DHFR (dihydrofolate reductase): PMID 23454532, 23792351, 20350811, 21281423, 23097003
- HAVCR1 (hepatitis A virus cellular receptor 1): PMID 21081137, 23147732, 23147732, 24274596, 20980976, 19839026
- CST3 (cystatin C): PMID 20458319, 21856806, 23738726, 21955166, 20816719
- PHETA1 (PH domain containing endocytic trafficking adaptor 1): PMID 22118075, 23264453, 22133188, 24960293, 21824136, 23611355
- BCL2 (BCL2 apoptosis regulator): PMID 24227945, 23821348, 21141502, 22654635, 20405274, 22486232
- CFB (complement factor B): PMID 24021919, 24305354, 23746961, 22594449, 24305270
- LCN2 (lipocalin 2): PMID 23147732, 20980976, 21150870, 22399813, 22937100, 23335628
- PRDX2 (peroxiredoxin 2): PMID 20236540, 25084670, 21986630, 21701644, 23259502
- TRPM2 (transient receptor potential cation channel subfamily M member 2): PMID 21081137, 21150870, 21593213, 23541198, 21955166, 20816719
- IGLL2P (immunoglobulin lambda like polypeptide 2, pseudogene): PMID 22381010, 24492229, 21137655, 23409400, 23539437, 23043834
- OPTN (optineurin): PMID 22919605, 20081082, 20720313, 20467756, 20467756, 25021577
- CASP3 (caspase 3): PMID 24670443, 24227945, 19715747, 24119490, 21141502, 24532006
- EMP1 (epithelial membrane protein 1): PMID 21328227, 21467759, 23545462, 24031888, 21624231, 21503201
- BSG (basigin (Ok blood group)): PMID 23356853, 22522030, 24292053, 19782050, 21712611
- EGF (epidermal growth factor): PMID 19923797, 20088850, 24305360, 21955166, 24633419
- SLC9A6 (solute carrier family 9 member A6): PMID 21918027, 20591757, 20685628, 20619492, 24949007, 25093206
- CSF2 (colony stimulating factor 2): PMID 22049890, 20580568, 22090302, 22260331, 22260331, 22260331
- IGLL1 (immunoglobulin lambda like polypeptide 1): PMID 23377815, 21905958, 24206436, 25025411, 20624632
- FN1 (fibronectin 1): PMID 22415364, 24266353, 22124656, 22168812, 23253484, 24011130
- DENND2B (DENN domain containing 2B): PMID 21398072, 21220529, 23806146, 24523473, 23118474, 23425780
- SERPINF2 (serpin family F member 2): PMID 22734495, 20202346, 20608776, 21955448, 19758829, 24099282
- KRT5 (keratin 5): PMID 20039207, 21700624, 23794077, 25027417, 21811750
- ISYNA1 (inositol-3-phosphate synthase 1): PMID 20518312, 24119490, 21616617, 22486232, 21925163, 21402854
- STX2 (syntaxin 2): PMID 23808851, 22853739, 23350641, 23350641, 22391549, 24743858
- PRF1 (perforin 1): PMID 23375652, 21078531, 24337146, 24152500, 21811613
- SLC7A1 (solute carrier family 7 member 1): PMID 24278630, 21506499, 24555719, 23900305, 21835240, 20067862
- KSR1 (kinase suppressor of ras 1): PMID 20096030, 20464133, 22991779, 21811379, 23638152, 24450209
- VIM (vimentin): PMID 22684479, 21078604, 20001226, 22348803, 20360397, 24908928
- F9 (coagulation factor IX): PMID 22309168, 19603067, 21253826, 22056610, 24706797, 22817463
- NFKB2 (nuclear factor kappa B subunit 2): PMID 20518312, 22061828, 22684479, 23738727, 19856414
- ALB (albumin): PMID 22415583, 23438776, 20334196, 23037172, 20683069, 19548288
- ABCA1 (ATP binding cassette subfamily A member 1): PMID 20637199, 24918323, 24918323, 22320124, 23933362, 23583394
- BEST1 (bestrophin 1): PMID 21532162, 19944091, 20517938, 22692682, 21468001, 22068478
- SUMF2 (sulfatase modifying factor 2): PMID 21183528, 22428053, 21705546, 23611629, 20223901, 24636166
- ST8: PMID 23611629, 23053569, 19912611, 23371452, 21050425
- INS (insulin): PMID 23007678, 22073822, 20181538, 24223316, 24706797, 20563608
- PLXNA3 (plexin A3): PMID 20727965, 23935596, 22609990, 24762681, 24973319, 23043834
- LRP2 (LDL receptor related protein 2): PMID 20829429, 24881578, 21927812, 22484335, 23275343, 19782050
- CASP9 (caspase 9): PMID 19715747, 21141502, 23662110, 21371463, 24637089
- LDHA (lactate dehydrogenase A): PMID 23581502, 24967069, 24237662, 23757944, 21962925, 23516613
- CYREN (cell cycle regulator of NHEJ): PMID 21626123, 22441993, 20646571, 21672287, 23141132, 22250462
- HSD11B2 (hydroxysteroid 11-beta dehydrogenase 2): PMID 21537023, 20107089, 24867988, 23206280, 23577624, 24909489
- GPX1 (glutathione peroxidase 1): PMID 23723654, 24197862, 21870154, 21925163, 25002801, 20506689
- ATP8A2 (ATPase phospholipid transporting 8A2): PMID 21911560, 21372541, 21437010, 23129050, 21253898, 19737869
- GLI2 (GLI family zinc finger 2): PMID 22615297, 23650167, 22985883, 25022381, 21628541, 22564838
- AMBP (alpha-1-microglobulin/bikunin precursor): PMID 19689464, 23107243, 22925704, 23396464, 20371590, 23352074
- CCL7 (C-C motif chemokine ligand 7): PMID 22474971, 20731551, 22119041, 22240078, 21359143
- MPO (myeloperoxidase): PMID 22154982, 22915848, 20375033, 23707770, 20405274, 22082144
- RHO (rhodopsin): PMID 23356777, 21235327, 21805955, 24805188, 21691141, 20671281
- KRT6B (keratin 6B): PMID 24025021, 24331406, 24366185, 22923965, 23419199
- TNF (tumor necrosis factor): PMID 21913870, 22124656, 20065761, 22924656, 24662629, 21038790
- CYLD (CYLD lysine 63 deubiquitinase): PMID 24268599, 24751098, 25093206, 25089950, 21612509, 24943757
- IL10 (interleukin 10): PMID 20180702, 21039612, 20065761, 20976524, 20976524
- CXXC1 (CXXC finger protein 1): PMID 21150870, 20849911, 20814198, 21695138, 19664912, 21955166
- IL1B (interleukin 1 beta): PMID 22830279, 24662629, 21038790, 21038790, 19940033
- IFNG (interferon gamma): PMID 20517938, 20580568, 20580568, 22924656, 23424700
- TRAPPC9 (trafficking protein particle complex subunit 9): PMID 23820937, 21445834, 24475393, 24475398, 24611833, 24475394
- ACHE (acetylcholinesterase (Yt blood group)): PMID 23475280, 20872335, 24073680, 24302969, 22090307, 21063979
- STX1A (syntaxin 1A): PMID 23808851, 23350641, 24743858, 24708594, 24475329
- IL6 (interleukin 6): PMID 20180702, 22915848, 25089950, 22830279, 20065761, 25021577
- ABR (ABR activator of RhoGEF and GTPase): PMID 24525357, 24800546, 22101097, 21625081, 24834938, 20971179

Compound: gentamicin
